Deinococcus murrayi: curated Gene Ontology annotations
Source: UniProt-GOA
Evidence codes: IDA direct assay

single-stranded DNA helicase activity (molecular function, GO:0017116)
- recA (Protein RecA): enables, IDA PMID:21513512
